Relations of Homo sapiens MRS2 in curated interaction databases, through Pathway Commons

MRS2 interacts with AKTIP (BioGRID) [PMID 33961781]; AP1B1 (BioGRID) [PMID 33961781]; ASPH (BioGRID) [PMID 33961781]; ATAD3A (IntAct) [PMID 22453275]; AURKAIP1 (IntAct/BioGRID) [PMID 28514442, 33961781]; AVPR2 (BioGRID) [PMID 33961781]; B3GALT2 (BioGRID) [PMID 26186194]; BZW2 (IntAct/BioGRID) [PMID 28514442, 33961781]; CACNG3 (BioGRID) [PMID 33961781]; CACNG4 (BioGRID) [PMID 26186194, 33961781]; CACNG6 (BioGRID) [PMID 33961781]; CACNG8 (BioGRID) [PMID 33961781]; CCR6 (BioGRID) [PMID 33961781]; CDHR2 (BioGRID) [PMID 33961781]; CHST8 (IntAct/BioGRID) [PMID 26186194, 28514442, 33961781]; CLPP (BioGRID) [PMID 32628020]; COX15 (BioGRID) [PMID 32877691]; DNAJA3 (BioGRID) [PMID 33957083]; DRD3 (BioGRID) [PMID 33961781]; DRD4 (BioGRID) [PMID 33961781]; DYM (BioGRID) [PMID 33961781]; FEZ1 (IntAct/BioGRID) [PMID 28514442, 33961781]; GATD3 (BioGRID) [PMID 32877691]; GSDME (IntAct/BioGRID) [PMID 28514442, 33961781]; H2AP (BioGRID) [PMID 33961781].
MRS2 interacts with HCRTR2 (BioGRID) [PMID 33961781]; HNF4A (BIND) [PMID 14988562]; HSCB (IntAct/BioGRID) [PMID 28380382]; HTR2C (IntAct/BioGRID) [PMID 28514442, 33961781]; IMMP2L (IntAct/BioGRID) [PMID 31617661]; INTS4P2 (BioGRID) [PMID 26186194, 28514442, 33961781]; IPPK (IntAct/BioGRID) [PMID 28514442, 33961781]; JPH4 (IntAct/BioGRID) [PMID 28514442, 33961781]; JUN (IntAct) [PMID 25609649]; KCMF1 (IntAct/BioGRID) [PMID 26186194, 28514442, 33961781]; KIF14 (BioGRID) [PMID 31586073]; KIF23 (BioGRID) [PMID 31586073]; KLF15 (IntAct/BioGRID) [PMID 35140242]; KLF8 (IntAct/BioGRID) [PMID 35140242]; LHX4 (IntAct/BioGRID) [PMID 32296183]; LPAR1 (IntAct/BioGRID) [PMID 26186194, 28514442, 33961781]; LUC7L (IntAct/BioGRID) [PMID 26186194, 28514442, 33961781]; MDH2 (BioGRID) [PMID 32877691]; MINPP1 (IntAct/BioGRID) [PMID 28514442, 33961781]; MRPL35 (IntAct/BioGRID) [PMID 28514442, 33961781]; NGEF (IntAct/BioGRID) [PMID 28514442, 33961781]; NIPAL1 (BioGRID) [PMID 33961781]; NOL9 (IntAct/BioGRID) [PMID 28514442, 33961781]; P2RY12 (IntAct/BioGRID) [PMID 26186194, 28514442, 33961781]; P2RY2 (BioGRID) [PMID 33961781].
MRS2 interacts with RBM39 (BioGRID) [PMID 35271311]; RECQL4 (BioGRID) [PMID 29229926]; RHOG (BioGRID) [PMID 31871319]; RIC3 (BioGRID) [PMID 26186194]; RPL27A (BioGRID) [PMID 33961781]; RPL3 (BioGRID) [PMID 33961781]; RPL37 (BioGRID) [PMID 33961781]; RPS6 (BioGRID) [PMID 33961781]; RPS9 (BioGRID) [PMID 33961781]; RSRP1 (BioGRID) [PMID 26186194, 33961781]; S1PR1 (BioGRID) [PMID 33961781]; S1PR4 (BioGRID) [PMID 33961781]; SAAL1 (BioGRID) [PMID 33961781]; SAP18 (BioGRID) [PMID 33961781]; SEC62 (BioGRID) [PMID 33961781]; SLC22A4 (BioGRID) [PMID 33961781]; SLC39A4 (BioGRID) [PMID 26186194]; SLC39A5 (IntAct/BioGRID) [PMID 28514442, 33961781]; SPPL2B (IntAct/BioGRID) [PMID 28514442, 33961781]; SRPK3 (BioGRID) [PMID 33961781]; SYP (IntAct/BioGRID) [PMID 28514442, 33961781]; TAF1 (BIND) [PMID 12808131]; TBC1D15 (IntAct/BioGRID) [PMID 28514442, 33961781]; TBC1D9 (IntAct/BioGRID) [PMID 28514442, 33961781]; THAP8 (BioGRID) [PMID 33961781].
MRS2 interacts with TMEM70 (BioGRID) [PMID 32877691]; TSPYL1 (IntAct/BioGRID) [PMID 28514442, 33961781]; TYROBP (BioGRID) [PMID 33961781]; UBR5 (BioGRID) [PMID 25833949]; VIPR2 (BioGRID) [PMID 33961781]; VTN (IntAct/BioGRID) [PMID 28514442, 33961781]; ZNF133 (IntAct/BioGRID) [PMID 28514442, 33961781]; ZNF71 (BioGRID) [PMID 33961781]; ZNF747 (IntAct/BioGRID) [PMID 28514442, 33961781].